EPIDIDYMIS
Homo sapiens, Enrichr library TISSUES Curated 2025

Set type: genes or proteins expressed in a tissue or cell type
Resource: https://tissues.jensenlab.org/Search

Genes (41):
- ADAM28 (ADAM metallopeptidase domain 28)
- ADAM7 (ADAM metallopeptidase domain 7)
- ADGRG2 (adhesion G protein-coupled receptor G2)
- BSPH1 (binder of sperm protein homolog 1)
- BTRC (beta-transducin repeat containing E3 ubiquitin protein ligase)
- CAND2 (cullin associated and neddylation dissociated 2 (putative))
- CD52 (CD52 molecule)
- CHAMP1 (chromosome alignment maintaining phosphoprotein 1)
- CLPSL1 (colipase like 1)
- DCXR (dicarbonyl and L-xylulose reductase)
- DEFB105A (defensin beta 105A)
- DEFB105B (defensin beta 105B)
- DEFB106A (defensin beta 106A)
- DEFB106B (defensin beta 106B)
- DEFB118 (defensin beta 118)
- DEFB126 (defensin beta 126)
- DEFB132 (defensin beta 132)
- DHDDS (dehydrodolichyl diphosphate synthase subunit)
- ECHDC1 (ethylmalonyl-CoA decarboxylase 1)
- EDDM3A (epididymal protein 3A)
- EDDM3B (epididymal protein 3B)
- EEF1AKMT1 (EEF1A lysine methyltransferase 1)
- EPPIN (epididymal peptidase inhibitor)
- EPPIN-WFDC6 (EPPIN-WFDC6 readthrough)
- EXOC3 (exocyst complex component 3)
- GNA15 (G protein subunit alpha 15)
- GPX5 (glutathione peroxidase 5)
- NMBR (neuromedin B receptor)
- NPC2 (NPC intracellular cholesterol transporter 2)
- NTN1 (netrin 1)
- PFN1 (profilin 1)
- PRAP1 (proline rich acidic protein 1)
- PSD3 (pleckstrin and Sec7 domain containing 3)
- RNASE9 (ribonuclease A family member 9 (inactive))
- ROMO1 (reactive oxygen species modulator 1)
- SEPTIN11 (septin 11)
- SPINK2 (serine peptidase inhibitor Kazal type 2)
- SPINT4 (serine peptidase inhibitor, Kunitz type 4)
- TAGLN2 (transgelin 2)
- TEDDM1 (transmembrane epididymal protein 1)
- WFDC2 (WAP four-disulfide core domain 2)
